Organism: Drosophila melanogaster
Source: Alliance of Genome Resources curated wild-type expression

Genes expressed here (3):
- jeb (jelly belly): (embryonic stage 17, immunohistochemistry) PMID:20876658
- Alk (Anaplastic lymphoma kinase): (embryonic stage 17, immunohistochemistry) PMID:20876658
- shg (shotgun): (early third instar larval stage, immunohistochemistry) PMID:19520071; (late third instar larval stage, immunohistochemistry) PMID:19520071

Further genes annotated to more specific terms (144):
- esg (escargot)
- dlp (dally-like)
- Rab1 (Rab1)
- Nrx-1 (Neurexin 1)
- otk (off-track)
- Met (Methoprene-tolerant)
- Cyfip (Cytoplasmic FMR1 interacting protein)
- 5-HT2A (5-hydroxytryptamine (serotonin) receptor 2A)
- Rab23 (Rab23)
- Sdc (Syndecan)
- amn (amnesiac)
- Toll-6 (Toll-6)
- Ntan1 (N-terminal amidohydrolase 1)
- Eaat2 (Excitatory amino acid transporter 2)
- Sac1 (Sac1 phosphatase)
- Rab4 (Rab4)
- Ten-a (Tenascin accessory)
- Dop1R1 (Dopamine 1-like receptor 1)
- Flo2 (Flotillin 2)
- Rab35 (Rab35)
- ppk (pickpocket)
- SLC22A (SLC22A family member)
- ey (eyeless)
- nrv2 (nervana 2)
- Hel89B (Helicase 89B)
- Lac (Lachesin)
- Hem (HEM-protein)
- Pdfr (Pigment-dispersing factor receptor)
- plx (pollux)
- sNPF (short neuropeptide F precursor)
- Fas2 (Fasciclin 2)
- Galphao (G protein alpha subunit o)
- per (period)
- bon (bonus)
- Appl (beta amyloid protein precursor-like)
- uzip (unzipped)
- nonA (no on or off transient A)
- Lar (Leukocyte-antigen-related-like)
- dlg1 (discs large 1)
- Sema1a (Semaphorin 1a)
- robo1 (roundabout 1)
- arm (armadillo)
- hec (hector)
- Cbp53E (Calbindin 53E)
- Galphai (G protein alpha subunit i)
- Rab39 (Rab39)
- nolo (no long nerve cord)
- Rab11 (Rab11)
- SPR (Sex peptide receptor)
- Nrg (Neuroglian)
- Lk6 (Lk6 kinase)
- nSyb (neuronal Synaptobrevin)
- Nf1 (Neurofibromin 1)
- htl (heartless)
- Src42A (Src oncogene at 42A)
- Eaat1 (Excitatory amino acid transporter 1)
- Pak (p21-activated kinase)
- lab (labial)
- Con (Connectin)
- Ugt36D1 (UDP-glycosyltransferase family 36 member D1)
- gce (germ cell-expressed bHLH-PAS)
- l(2)gl (lethal (2) giant larvae)
- RNaseZ (Ribonuclease Z)
- Rab18 (Rab18)
- Flo1 (Flotillin 1)
- peb (pebbled)
- bchs (blue cheese)
- scrib (scribble)
- Syx1A (Syntaxin 1A)
- esn (espinas)
- RabX6 (RabX6)
- Pdf (Pigment-dispersing factor)
- ct (cut)
- Mmp2 (Matrix metalloproteinase 2)
- p130CAS (p130CAS)
- HSPC300 (Haematopoietic stem/progenitor cell protein 300)
- Dg (Dystroglycan)
- Apc (APC-like)
- alphaTub67C (alpha-Tubulin at 67C)
- hoe1 (hoepel1)
- Unc-115a (Uncoordinated 115a)
- tim (timeless)
- alphaTub84D (alpha-Tubulin at 84D)
- Rab8 (Rab8)
- Rnp4F (RNA-binding protein 4F)
- Optix (optix)
- lncRNA:sphinx (long non-coding RNA:sphinx)
- robo2 (roundabout 2)
- Lgr3 (Leucine-rich repeat-containing G protein-coupled receptor 3)
- comm (commissureless)
- NaCP60E (Na channel protein 60E)
- Nrt (Neurotactin)
- Myo61F (Myosin 61F)
- Fas1 (Fasciclin 1)
- Rab10 (Rab10)
- nrv1 (nervana 1)
- trio (trio)
- ChAT (Choline acetyltransferase)
- bif (bifocal)
- Rab21 (Rab21)
- Rab5 (Rab5)
- Ser (Serrate)
- CadN (Cadherin-N)
- Rab19 (Rab19)
- Thor (thor)
- Rab7 (Rab7)
- spg (sponge)
- Unc-76 (Uncoordinated 76)
- RabX4 (RabX4)
- Gr64e (Gustatory receptor 64e)
- Toll-7 (Toll-7)
- ple (pale)
- Rab2 (Rab2)
- ap (apterous)
- ena (enabled)
- Ilp2 (Insulin-like peptide 2)
- SCAR (SCAR)
- Octbeta1R (Octopamine beta1 receptor)
- Eph (Eph receptor tyrosine kinase)
- Ptp10D (Protein tyrosine phosphatase 10D)
- RabX1 (RabX1)
- Gprk2 (G protein-coupled receptor kinase 2)
- Mef2 (Myocyte enhancer factor 2)
- fra (frazzled)
- Ptp99A (Protein tyrosine phosphatase 99A)
- Map85
- Myo31DF (Myosin 31DF)
- Drl-2 (Derailed 2)
- Wnt5 (Wnt oncogene analog 5)
- Ten-m (Tenascin major)
- ort (ora transientless)
- Poxn (Pox neuro)
- Tig (Tiggrin)
- Tudor-SN (Tudor staphylococcal nuclease)
- alrm (astrocytic leucine-rich repeat molecule)
- drl (derailed)
- Galphaq (G protein alpha subunit q)
- trx (trithorax)
- fog (folded gastrulation)
- sli (slit)
- Abi (Abelson interacting protein)
- Cam (Calmodulin)
- jus (julius seizure)
- Rab6 (Rab6)

Structure: tract
A neuron projection bundle linking two or more synaptic neuropil domains or subdomains within the CNS.
Identifier: FBbt:00005100
Synonyms: CNS tract
Parent terms: is a neuron projection bundle; part of tract neuropil
Child terms with annotated genes: embryonic fiber tract (1); ocellar nerve (4); adult cervical connective (7); chiasma (32); commissure (66); fascicle (72); median bundle (13)
